Talipes
Homo sapiens, DisGeNET, all sources

UMLS: C1301937
Class: Congenital Abnormality

Score 0.1 to 0.3 (72):
- ATR (ATR checkpoint kinase)
- DHCR24 (24-dehydrocholesterol reductase)
- ERCC1 (ERCC excision repair 1, endonuclease non-catalytic subunit)
- ERCC2 (ERCC excision repair 2, TFIIH core complex helicase subunit)
- ERCC5 (ERCC excision repair 5, endonuclease)
- ERCC6 (ERCC excision repair 6, chromatin remodeling factor)
- EXT1 (exostosin glycosyltransferase 1)
- FGD1 (FYVE, RhoGEF and PH domain containing 1)
- FGFR2 (fibroblast growth factor receptor 2)
- FLI1 (Fli-1 proto-oncogene, ETS transcription factor)
- GLI3 (GLI family zinc finger 3)
- RBPJ (recombination signal binding protein for immunoglobulin kappa J region)
- LIFR (LIF receptor subunit alpha)
- LMNA (lamin A/C)
- KMT2A (lysine methyltransferase 2A)
- MYBPC1 (myosin binding protein C1)
- MYH3 (myosin heavy chain 3)
- NEB (nebulin)
- NOTCH1 (notch receptor 1)
- PPP3CA (protein phosphatase 3 catalytic subunit alpha)
- PTEN (phosphatase and tensin homolog)
- PYCR1 (pyrroline-5-carboxylate reductase 1)
- RAD21 (RAD21 cohesin complex component)
- SC5D (sterol-C5-desaturase)
- SCN1A (sodium voltage-gated channel alpha subunit 1)
- TNNI2 (troponin I2, fast skeletal type)
- TNNT3 (troponin T3, fast skeletal type)
- TPM2 (tropomyosin 2)
- TRPS1 (transcriptional repressor GATA binding 1)
- WNT7A (Wnt family member 7A)
- SMC1A (structural maintenance of chromosomes 1A)
- KYNU (kynureninase)
- SMC3 (structural maintenance of chromosomes 3)
- SEMA3E (semaphorin 3E)
- AMMECR1 (AMMECR nuclear protein 1)
- CD96 (CD96 molecule)
- PUF60 (poly(U) binding splicing factor 60)
- RPGRIP1L (RPGRIP1 like)
- HAAO (3-hydroxyanthranilate 3,4-dioxygenase)
- NIPBL (NIPBL cohesin loading factor)
- B9D1 (B9 domain containing 1)
- WDPCP (WD repeat containing planar cell polarity effector)
- TMEM216 (transmembrane protein 216)
- RIPK4 (receptor interacting serine/threonine kinase 4)
- DLL4 (delta like canonical Notch ligand 4)
- MKS1 (MKS transition zone complex subunit 1)
- CEP55 (centrosomal protein 55)
- SETD5 (SET domain containing 5)
- CHD7 (chromodomain helicase DNA binding protein 7)
- HDAC8 (histone deacetylase 8)
- KLHL7 (kelch like family member 7)
- RPGRIP1 (RPGR interacting protein 1)
- SALL4 (spalt like transcription factor 4)
- ARHGAP31 (Rho GTPase activating protein 31)
- CC2D2A (coiled-coil and C2 domain containing 2A)
- DOCK6 (dedicator of cytokinesis 6)
- FKBP10 (FKBP prolyl isomerase 10)
- PIEZO2 (piezo type mechanosensitive ion channel component 2)
- LMBR1 (limb development membrane protein 1)
- TMEM231 (transmembrane protein 231)
- CSPP1 (centrosome and spindle pole associated protein 1)
- TCTN2 (tectonic family member 2)
- CEP290 (centrosomal protein 290)
- B9D2 (B9 domain containing 2)
- TMEM107 (transmembrane protein 107)
- TMEM67 (transmembrane protein 67)
- GORAB (golgin, RAB6 interacting)
- ASXL1 (ASXL transcriptional regulator 1)
- STAC3 (SH3 and cysteine rich domain 3)
- NALCN (sodium leak channel, non-selective)
- EOGT (EGF domain specific O-linked N-acetylglucosamine transferase)
- SCN1A-AS1 (SCN1A and SCN9A antisense RNA 1)

Score below 0.1, mostly text-mined (2):
- RBBP8 (RB binding protein 8, endonuclease)
- CHST14 (carbohydrate sulfotransferase 14)
